Phenotype: thin neurocranium
Species: Mus musculus
Database: Mouse Genome Informatics, Mammalian Phenotype annotations of single-gene genotypes
Description: decreased thickness of the bones of the skull enclosing the brain
Identifier: MP:0030279
Synonyms: calvarial thinning; decreased calvarial thickness; decreased thickness of the calvaria; decreased thickness of the calvarium; decreased thickness of the cranial vault; decreased thickness of the skull cap
Parent terms: is a abnormal neurocranium morphology
Child terms with annotated genes: thin frontal bone (4); thin interparietal bone (3); thin parietal bone (7)

Genes whose perturbation gives this phenotype (9):
- Col1a1 (collagen, type I, alpha 1): Col1a1<tm1.1Jcm>/Col1a1<+> PMID:10608859; Col1a1<Aga2>/Col1a1<+> PMID:18248096
- Foxn3 (forkhead box N3): Foxn3<Gt(XE749)Byg>/Foxn3<Gt(XE749)Byg> PMID:20691664
- Fgfrl1 (fibroblast growth factor receptor-like 1): Fgfrl1<tm1.1Ptew>/Fgfrl1<tm1.1Ptew> PMID:19383940
- Tnfsf11 (tumor necrosis factor (ligand) superfamily, member 11): Tnfsf11<tm1Pngr>/Tnfsf11<tm1Pngr> PMID:9950424
- Suco (SUN domain containing ossification factor): Suco<Gt(KST050)Byg>/Suco<Gt(KST050)Byg> PMID:20440000
- Ctsk (cathepsin K): Ctsk<tm1Ypl>/Ctsk<tm1Ypl> PMID:17210673
- Twsg1 (twisted gastrulation BMP signaling modulator 1): Twsg1<tm1Nosa>/Twsg1<tm1Nosa> PMID:12665593
- Lrp6 (low density lipoprotein receptor-related protein 6): Lrp6<Cd>/Lrp6<Cd>
- Tent5a (terminal nucleotidyltransferase 5A): Tent5a<m1Mhda>/Tent5a<m1Mhda> PMID:26803617

Further genes annotated to more specific terms (9):
Alpl Fgfr3 Gja1 Ifitm5 Lrp5 Mn1 Nell1 Shh Tnfrsf11b
